Organism: Pseudomonas aeruginosa PAO1
Source: Gene Ontology annotations
Aspect: biological process
Evidence codes: IBA biological aspect of ancestor; IEA electronic annotation

Genes annotated directly (2):
- rimM: involved in, IBA
- rbfA (ribosome-binding factor A): involved in, IEA

GO term: maturation of SSU-rRNA
Any process involved in the maturation of a precursor Small SubUnit (SSU) ribosomal RNA (rRNA) molecule into a mature SSU-rRNA molecule.
Identifier: GO:0030490
Synonyms: SSU-rRNA maturation
Parent terms: is a rRNA processing; part of ribosomal small subunit biogenesis
